Regulator (lncRNA or gene): miR-182-5p
Species: Homo sapiens
Database: LncTarD

Negatively regulated targets (1):
- MALAT1 (metastasis associated lung adenocarcinoma transcript 1): Clear cell renal cell carcinoma, cell proliferation(-);colony formation(-);apoptosis process(+); PMID 30037856
